Organism: Homo sapiens
Source: miEAA, NPInter mature

microRNAs (1):
- hsa-miR-130a-3p

microRNA set: hsa circ 0068942
